microRNA set: guanosine-3',5'-bis(diphosphate) 3'-diphosphatase activity (GO:0008893)
Species: Homo sapiens
Database: miEAA, GO Annotations indirect mature

microRNAs (1):
- hsa-miR-4708-3p
